Gene-disease associations from all sources, text mining included, DisGeNET
Organism: Homo sapiens

Collagen nevus of skin: AKT1
Collapsed Lung: TNF
Collodion Fetus: TGM1, ALOX12B, ABCA12, ALOXE3
Colloid Carcinoma of the Pancreas: KRAS
Colloid Cysts: PRNP
Coloboma of choroid and retina: ACTG1, PAX6, SALL2, FZD5, ABCB6
Coloboma of inferior eyelid: TCOF1, POLR1C, SF3B4, TXNL4A
Coloboma of lens: PAX6, SALL2, FZD5, ABCB6, FGF3
Coloboma, cleft lip-palate and mental retardation syndrome: YAP1
Colon Carcinoma Metastatic in the Liver: TP53
Colon Mucosa-Associated Lymphoid Tissue Lymphoma: IGH, MALT1
Colon Neuroendocrine Tumor G1: DLD
Colon Serrated Polyposis: RNF43, TSPOAP1-AS1
Colonic Diseases, Functional: CRHR1, CRHR2
Colonic Diverticulitis: CRP, HTRA1, SDC1
Colonic dysfunction: CCR3, CCL11, TLR4
Color Blindness, Acquired: CNGA3, GNAT2, PDE6H, ATF6, CNGB3
Color Blindness, Green: CNGA3, GNAT2, PDE6H, ATF6, CNGB3
Color Blindness, Inherited: CNGA3, GNAT2, PDE6H, ATF6, CNGB3
Color of iris: GABRG3, OCA2, HERC2
Color vision test abnormality: FA2H
Colorectal Adenomatous Polyp: HDAC1, LEP, PAK1
Colorectal Adenomatous Polyposis, Autosomal Recessive: MUTYH
Colorectal High Grade Intraepithelial Neoplasia: ACAD8
Colorectal Large Cell Neuroendocrine Carcinoma: MLH1
Colorectal Lymphoma: BIRC3, MALT1
Colorectal Mucosa-Associated Lymphoid Tissue Lymphoma: MALT1
Colorectal Serrated Adenocarcinoma: BRAF, KRAS, MGMT, MLH1
Colorectal Small Cell Neuroendocrine Carcinoma: TP53
Colorectal Tubular Adenoma: CTNNB1
Colorectal Villous Adenoma: BRAF, GNAS
Coma, Post-Head Injury: TRH
Coma, Post-Traumatic, Prolonged: TRH
Combat Disorders: AGRP, GHSR, POMC
Combat Fatigue: LEP
Combined Cellular And Humoral Immune Defects With Granulomas: RAG1, RAG2
Combined Malonic and Methylmalonic Aciduria: ACSF3
Combined Oxidative Phosphorylation Deficiency 1: GFM1, LXN, NARS2
Combined Oxidative Phosphorylation Deficiency 2: MRPS16, DNAJC9-AS1
Combined Oxidative Phosphorylation Deficiency 3: TSFM
